Gene list: DNA mismatch repair
Species: Homo sapiens
Database: Harmonizome dataset WikiPathways Pathways 2024
Link: https://www.wikipathways.org/pathways/WP531.html
Set type: pathway
Association: protein-pathway associations from curated pathways
Measurement: association by literature curation

Genes (23):
EXO1, LIG1, MLH1, MSH2, MSH6, PCNA, PMS2, POLD1, POLD2, POLD3, POLD4, POLE, POLE2, POLE3, POLE4, RFC1, RFC2, RFC3, RFC4, RFC5, RPA1, RPA2, RPA3
